Gene list: ZNF207 human tf ARCHS4 coexpression
Species: Homo sapiens
Database: Enrichr library ARCHS4 TFs Coexp
Set type: genes whose expression correlates most with the named gene across public RNA-seq samples
Resource: http://amp.pharm.mssm.edu/archs4

Genes (299):
AASS, ABCE1, ACTL6A, ALG13, AMD1, ANAPC1, ANKRD10, ANP32E, AP000769.1, AQR, ARFGEF1, ARHGAP19, ARID1B, ASPM, ATAD5, ATM, ATP11C, BCAT1, BCLAF1, BIRC6, BLM, BMS1, BPTF, BRCA2, BRWD1,
BTAF1, BUB1, BUB1B, BZW1, C21orf91, CAND1, CBR4, CBX5, CCDC14, CCNB1, CCNT1, CCNT2, CCT8, CD79B, CDC6, CDK6, CENPE, CEP135, CEP95, CGGBP1, CHD1, CHD2, CNOT1, CPSF6, CRIPTO,
CSE1L, CSNK2A1, CTB-51E13.1, CTDSPL2, DCAF16, DCLRE1C, DCP2, DDX17, DDX21, DDX3X, DENND4A, DENND4C, DEPDC1B, DHX15, DIS3, DMTF1, DNTT, DNTTIP2, ECT2, EIF2S3, EIF3E, EIF3M, EIF4E, EPC1, ERCC6L,
ESCO1, ETF1, FANCI, FIRRM, FNBP4, FRYL, FUBP1, G3BP1, GABPA, GALNT7, GART, GDI2, GINS1, GMPS, GNAI3, GPATCH2L, GTPBP4, HAPSTR1, HEATR1, HELLS, HMGB1, HNRNPA1, HNRNPA2B1, HNRNPC, HNRNPDL,
HNRNPR, HNRNPU, HSP90AB1, HSPD1, IARS1, IBTK, ILF2, INTS6, IREB2, JMJD1C, KANSL1, KHDC4, KIF11, KIF14, KIF15, KIF20B, KIF23, KIF4A, KMT2C, KNTC1, KRR1, L1TD1, LARP4, LARP4B, LBR,
LDHB, LRBA, MAD2L1, MAK16, MAPK1IP1L, MASTL, MCM7, MDM4, MGA, MMS22L, MOB1A, MORF4L1, MPHOSPH9, MRE11, MRPL40P1, MSH2, MSH6, MTHFD2, MYSM1, N4BP2L2, NAA15, NAA25, NASP, NCAPG, NCAPG2,
NCBP1, NEMP1, NFE2L3, NIPBL, NOLC1, NONO, NOP58, NPM1, NSD1, NUDT21, NUFIP2, NUP153, NUP155, NUP205, NUP43, NUP50, NUP58, OGT, ORC1, PAICS, PAXBP1, PCF11, PDS5A, PHF3, PHIP,
PIKFYVE, PLK4, POLQ, PPAT, PPIP5K2, PPP1CC, PPP6R3, PRKDC, PRP4K, PRPF40A, PSMA3, PSMD12, PSME4, PTAR1, PTCD3, PTCHD3, QSER1, RANBP2, RBL1, RBM12, RBM12B, RBM39, RBMX, REST, RFWD3,
RGS17P1, RICTOR, RIF1, RP1-179N16.3, RP11-12J10.3, RPL35AP26, RSL1D1, SBNO1, SCAF11, SCAF8, SCYL2, SENP1, SF3B1, SFPQ, SHPRH, SINHCAF, SKA3, SLC38A1, SMAD2, SMC4, SMG1, SMG1P1, SMG1P2, SMG1P3, SMG1P5,
SON, SP3, SREK1, SRSF1, SRSF2, SRSF3, SRSF7, SSB, STIL, SUPT16H, SUZ12, SYNCRIP, TARS1, TASOR, TASOR2, TBL1XR1, TCERG1, TCP1, TERF1, TIA1, TICRR, TIGD1, TMPO, TOP2B, TOPBP1,
TPP2, TPR, TRA2B, TRIM59, TRPM7, TSR1, TTC21B, TTF2, U2SURP, UBE2J1, UBR2, UBR5, UBXN7, USP15, USP24, USP34, VPS13A, VPS13B, VSIG10, WAPL, WASHC4, WDHD1, WDR36, WDR43, WDR75,
WRN, XPO1, XRCC5, ZBTB10, ZBTB24, ZBTB44, ZC3H11A, ZFC3H1, ZGRF1, ZNF107, ZNF121, ZNF195, ZNF254, ZNF280D, ZNF35, ZNF451, ZNF529, ZNF587B, ZNF589, ZNF695, ZNF714, ZNF814, ZRANB2, ZWILCH
